GO term: steroid hormone receptor signaling pathway
Species: Xenopus tropicalis
Database: Gene Ontology annotations
Description: The series of molecular signals mediated by a steroid hormone binding to a receptor.
Identifier: GO:0043401
Synonyms: steroid hormone mediated signalling; steroid hormone-mediated signaling pathway
Parent terms: is a hormone-mediated signaling pathway; part of cellular response to steroid hormone stimulus
Child terms with annotated genes: nuclear receptor-mediated steroid hormone signaling pathway (11)
Aspect: biological process
Evidence codes: IBA biological aspect of ancestor; IEA electronic annotation

Genes annotated directly (3):
- abhd2 (abhydrolase domain containing 2): involved in, IBA
- esr1 (estrogen receptor 1): acts upstream of or within, IEA
- pgr (progesterone receptor): acts upstream of or within, IEA

Further genes annotated to more specific terms (9):
ar, esr2, gper1, nr3c1, nr3c2, rwdd1, src, trip4, ube3a
